Organism: Homo sapiens
Source: Harmonizome dataset CTD Gene-Disease Associations
Set type: disease
Association: gene-disease associations by manual literature curation
Measurement: association by literature curation

Genes (238):
PDE8B, NPC1, CASP3, CYP3A4, TNF, ABCB1, BCL2, FOS, BAX, IL6, KCNH2, NOS2, CYP2D6, ABCC2, RELA, PRL, CAT, EGR1, HMOX1, CYP2C9, JUN, DUSP1, SLC22A2, FAS, CASP8,
CYP3A5, IFNG, NR1I2, ABCB11, CASP9, MAPK8, SOD2, MAPK1, NR3C1, DRD2, CDKN1A, DRD1, CXCL8, NFKB1, ABCC4, DDIT3, CYP1A2, MAPK3, TP53, VEGFA, PTGS2, PARP1, BDNF, INS, IL1B,
GSK3B, AKT1, IGF1, CDK5, CASP7, HMGCR, HTR2C, LDLR, SERPINE1, GDPD3, CYP2C19, ABCC3, BCL2L1, IL10, TAGLN, NR0B2, S100A9, NFE2L2, INHBE, SLC22A3, ABCC1, PLAT, DEPP1, CYP2B6, WIPI1,
GSTP1, MPO, CTNNB1, PDE4B, NUPR1, TIMP1, AGT, SLC22A1, GADD45A, MMP2, PPP3CA, TGFB1, APP, RGS2, S100A8, THBS1, MYC, HSPA8, CCL2, FABP1, NPPB, INHA, CAMK2A, ICAM1, CPSF6,
FASLG, BAK1, EIF4EBP1, SLC22A5, ALDH1A1, MDM2, ABCG2, MMP9, ATF2, FNDC4, HSPA5, VCAM1, IL23A, BID, SLC17A6, SREBF2, CYP2C8, REN, AVP, ATF3, MAPK14, STAT3, SOD1, UGT1A1, CALCA,
CCND1, PRKCB, PENK, RGS4, HTR2A, CYP2E1, RAC1, ARC, HERPUD1, CXCL2, ASNS, CAMKK2, SLC22A7, NPPA, CLU, ITGAM, CCNB2, CCND3, BIRC5, MAP3K7, ACHE, MAOA, CDKN1B, STAR, PPARG,
FASN, TH, NFKBIA, TAC1, GOT2, RB1, SLC6A4, GAD1, GSTM1, MMP3, NR1I3, LSS, TXNRD1, SERPINA3, CYP1A1, EIF2AK3, GRIN2A, EIF2S1, FN1, IL1A, GNAI2, SLC2A3, ASAH1, NOS1, FOSB,
TK2, MT1A, CTSL, EDN1, BMP4, ITGA2, HSPD1, PPP5C, DHFR, CREB1, ABCA1, MKI67, SLC2A1, CALR, TGFBR2, PRKCE, CASP6, JUNB, MAOB, ITGB1, SULT1A1, PTEN, GJA1, NQO1, VIM,
DUSP6, CCNF, CCNG1, MCL1, SREBF1, CRH, XIAP, MAP2, AP1S1, ATP6V1B2, ADIPOQ, CYP1B1, PPP1R15A, NPY, AKT2, FOSL2, TNFSF10, SELE, PTH, SAT1, CXCL10, LHB, MMP13, PCK1, F3,
ENO1, CYCS, CCNE1, E2F1, FNBP1, CYP17A1, PTGS1, CHEK1, MAPK9, MAP2K5, ID2, CPT1A, GPT

Gene list: Dysarthria
Dysarthric speech is a general description referring to a neurological speech disorder characterized by poor articulation. Depending on the involved neurological structures, dysarthria may be further classified as spastic, flaccid, ataxic, hyperkinetic and hypokinetic, or mixed. (Human Phenotype Ontology, HP_0001260)
Link: http://ctdbase.org/detail.go?type=disease&acc=MESH:D004401
